Organism: Homo sapiens
Source: miEAA, miRWalk GO mature

microRNAs (61):
- hsa-let-7a-5p
- hsa-let-7b-5p
- hsa-let-7c-5p
- hsa-miR-1-3p
- hsa-miR-106b-3p
- hsa-miR-106b-5p
- hsa-miR-107
- hsa-miR-10a-5p
- hsa-miR-10b-5p
- hsa-miR-124-3p
- hsa-miR-125a-5p
- hsa-miR-130b-3p
- hsa-miR-138-5p
- hsa-miR-142-3p
- hsa-miR-155-5p
- hsa-miR-16-5p
- hsa-miR-17-5p
- hsa-miR-181a-5p
- hsa-miR-183-5p
- hsa-miR-186-5p
- hsa-miR-18a-5p
- hsa-miR-193b-3p
- hsa-miR-199b-5p
- hsa-miR-19b-1-5p
- hsa-miR-19b-3p
- hsa-miR-200b-3p
- hsa-miR-20a-5p
- hsa-miR-20b-5p
- hsa-miR-216b-5p
- hsa-miR-22-3p
- hsa-miR-23b-3p
- hsa-miR-24-3p
- hsa-miR-26a-5p
- hsa-miR-26b-5p
- hsa-miR-29a-3p
- hsa-miR-29b-3p
- hsa-miR-30a-5p
- hsa-miR-32-5p
- hsa-miR-3200-3p
- hsa-miR-324-3p
- hsa-miR-335-5p
- hsa-miR-337-3p
- hsa-miR-33a-5p
- hsa-miR-34a-5p
- hsa-miR-421
- hsa-miR-424-5p
- hsa-miR-433-3p
- hsa-miR-484
- hsa-miR-494-3p
- hsa-miR-519c-3p
- hsa-miR-590-3p
- hsa-miR-615-3p
- hsa-miR-625-5p
- hsa-miR-652-3p
- hsa-miR-7-5p
- hsa-miR-760
- hsa-miR-92a-3p
- hsa-miR-93-3p
- hsa-miR-93-5p
- hsa-miR-940
- hsa-miR-98-5p

microRNA set: GO0051879 hsp90 protein binding
